# detection of light stimulus involved in visual perception

Organism: Homo sapiens
Source: Gene Ontology annotations
Aspect: biological process
Evidence codes: IBA biological aspect of ancestor; IEA electronic annotation; IMP mutant phenotype; ISS sequence or structural similarity

The series of events involved in visual perception in which a light stimulus is received and converted into a molecular signal.

Genes annotated directly (17):
- ATP8A2 (ATPase phospholipid transporting 8A2): involved in, IEA
- CACNA1F (calcium voltage-gated channel subunit alpha1 F): involved in, IMP PMID:7571473
- CACNA2D4 (calcium voltage-gated channel auxiliary subunit alpha2delta 4): involved in, IMP (occurs in retinal cone cell) PMID:17033974
- CCDC66 (coiled-coil domain containing 66): involved in, IEA
- CEP250 (centrosomal protein 250): involved in, ISS; IEA
- CNGB1 (cyclic nucleotide gated channel subunit beta 1): involved in, IMP PMID:15557452
- EYS (EGF-like photoreceptor maintenance factor): involved in, IMP PMID:18836446; IMP PMID:18976725; IMP PMID:20696082; IMP PMID:22363543
- GNAT1 (G protein subunit alpha transducin 1): involved in, IMP PMID:17584859; IBA; IEA
- GNAT2 (G protein subunit alpha transducin 2): involved in, IMP PMID:12077706; IEA
- GNAT3 (G protein subunit alpha transducin 3): involved in, IBA
- GRM6 (glutamate metabotropic receptor 6): involved in, IMP PMID:17405131
- GUCY2F (guanylate cyclase 2F, retinal): involved in, IEA
- PRCD (photoreceptor disc component): involved in, IMP (occurs in photoreceptor cell; occurs in retina) PMID:27613864
- REEP6 (receptor accessory protein 6): involved in, IMP PMID:27889058
- RGS9BP (regulator of G protein signaling 9 binding protein): involved in, IBA
- RPE65 (retinoid isomerohydrolase RPE65): involved in, IMP PMID:15557452
- TULP1 (TUB like protein 1): involved in, IMP PMID:15557452

Identifier: GO:0050908
Synonyms: sensory detection of light during visual perception; sensory detection of light stimulus during visual perception; sensory transduction of light during visual perception; sensory transduction of light stimulus during visual perception; visual perception, detection of light stimulus; visual perception, sensory transduction during perception of light
Parent terms: is a detection of light stimulus involved in sensory perception; part of visual perception
